Relations of Homo sapiens UBE3C in curated interaction databases, through Pathway Commons

UBE3C interacts with ACTN1 (BioGRID) [PMID 30503554]; ADRM1 (BioGRID) [PMID 27114451]; AHNAK (BioGRID) [PMID 30503554]; ALB (BioGRID) [PMID 30503554]; ANKRD55 (BioGRID) [PMID 31620119]; ANXA7 (BioGRID) [PMID 26067607]; APOO (BioGRID) [PMID 32877691]; APP (BioGRID) [PMID 21832049]; ATP5F1A (BioGRID) [PMID 30503554]; AURKB (IntAct/BioGRID) [PMID 32707033]; BDNF (IntAct) [PMID 32814053]; BIRC3 (BioGRID) [PMID 30948266]; BMP7 (BioGRID) [PMID 30663414]; BRCA1 (BioGRID) [PMID 34591612]; BRD7 (BioGRID) [PMID 30940648]; BRICD5 (BioGRID) [PMID 33961781]; C19orf38 (BioGRID) [PMID 33961781]; CACNG4 (BioGRID) [PMID 33961781]; CALM1 (BioGRID) [PMID 35271311]; CALM2 (BioGRID) [PMID 35271311]; CALM3 (BioGRID) [PMID 35271311]; CALR (BioGRID) [PMID 30503554]; CAMK1 (IntAct/BioGRID) [PMID 32707033]; CAND2 (BioGRID/HPRD) [PMID 12692129]; CCNB1 (BioGRID) [PMID 26389696].
UBE3C interacts with CCNF (BioGRID) [PMID 36114006]; CCT7 (BioGRID) [PMID 30503554]; CD274 (BioGRID) [PMID 32941674]; CD70 (BioGRID) [PMID 33961781]; CD74 (IntAct/BioGRID) [PMID 30833792]; CD79B (BioGRID) [PMID 33961781]; CFTR (IntAct/BioGRID) [PMID 26618866]; CLEC16A (BioGRID) [PMID 36538041]; CLEC2B (BioGRID) [PMID 33961781]; CLEC2D (BioGRID) [PMID 33961781]; CNTNAP3 (BioGRID) [PMID 33961781]; CPEB4 (BioGRID) [PMID 22939629]; CUL3 (BioGRID) [PMID 35563538]; CUL4B (BioGRID) [PMID 30945288]; DDI2 (BioGRID) [PMID 27114451]; DDX60 (IntAct/BioGRID) [PMID 30833792]; DNAAF10 (BioGRID) [PMID 22863883]; DOT1L (BioGRID) [PMID 34551297]; DYNC1I2 (BioGRID) [PMID 28718761]; ECT2 (BioGRID) [PMID 22990118]; EEF1A1 (BioGRID) [PMID 30503554]; EEF2 (BioGRID) [PMID 30503554]; EEF2K (BioGRID) [PMID 22863883]; EFNB2 (BioGRID) [PMID 26186194]; EGFR (BioGRID) [PMID 25754235].
UBE3C interacts with ELAVL1 (BioGRID) [PMID 19322201]; ELOA (BioGRID) [PMID 36376892]; EP300 (BioGRID) [PMID 33742100]; EPHA1 (BioGRID) [PMID 33961781]; ESR1 (BioGRID) [PMID 26389696]; FAF1 (BioGRID) [PMID 35831314]; FAF2 (BioGRID) [PMID 26389662]; FAM234A (BioGRID) [PMID 33961781]; FAM234B (IntAct/BioGRID) [PMID 28514442, 33961781]; FAM3C (BioGRID) [PMID 27862841]; FN3KRP (BioGRID) [PMID 33961781]; GABRA1 (BioGRID) [PMID 36030824]; GOLGA2 (IntAct/BioGRID) [PMID 21516116, 25416956]; GPR182 (BioGRID) [PMID 33961781]; GPR45 (BioGRID) [PMID 33961781]; GRSF1 (BioGRID) [PMID 32645484]; GRWD1 (BioGRID) [PMID 29991511]; GYPA (BioGRID) [PMID 33961781]; GZMH (BioGRID) [PMID 33961781]; HCST (BioGRID) [PMID 33961781]; HIF1A (BioGRID) [PMID 27320910]; HLA-B (BioGRID) [PMID 33961781]; HLA-C (BioGRID) [PMID 33961781]; HLA-DQA1 (BioGRID) [PMID 33961781]; HNRNPK (BioGRID) [PMID 30503554].
UBE3C interacts with HNRNPL (BioGRID) [PMID 28611215]; HOOK1 (BioGRID) [PMID 28718761]; HSP90B1 (BioGRID) [PMID 30503554]; ICAM2 (BioGRID) [PMID 33961781]; IFITM3 (IntAct/BioGRID) [PMID 30833792]; IGHM (BioGRID) [PMID 33961781]; IL1R2 (BioGRID) [PMID 33961781]; INS (BioGRID) [PMID 32457219]; KCNMB2 (BioGRID) [PMID 33961781]; KDM1A (BioGRID) [PMID 22939629]; KLRG2 (BioGRID) [PMID 33961781]; LATS2 (IntAct/BioGRID) [PMID 32707033]; LDLRAD1 (BioGRID) [PMID 33961781]; LRRC25 (BioGRID) [PMID 33961781]; LRRK2 (IntAct) [PMID 24725412]; LTN1 (BioGRID) [PMID 29540532]; MAGEA3 (BioGRID) [PMID 31267705]; MAP1LC3B (BioGRID) [PMID 33545068]; MTA1 (BioGRID) [PMID 28861931]; MTA2 (IntAct/BioGRID) [PMID 21988832]; MYC (IntAct/BioGRID) [PMID 17314511]; MYH9 (BioGRID) [PMID 30503554]; NTRK1 (BioGRID) [PMID 25921289]; NTRK3 (BioGRID) [PMID 33961781]; OPALIN (BioGRID) [PMID 33961781].
UBE3C interacts with P2RY6 (IntAct/BioGRID) [PMID 30833792]; P4HB (BioGRID) [PMID 30503554]; PANK4 (BioGRID) [PMID 22863883]; PARN (BioGRID) [PMID 33961781]; PCBP1 (BioGRID) [PMID 28963376]; PCDHB3 (BioGRID) [PMID 33961781]; PDE4DIP (BioGRID) [PMID 33961781]; PDIA3 (BioGRID) [PMID 30503554]; PEBP1 (BioGRID) [PMID 35840930]; PEX3 (BioGRID) [PMID 34079125]; PGRMC1 (BioGRID) [PMID 31067491]; PHKA2 (BioGRID) [PMID 22939629]; PIK3C3 (BioGRID) [PMID 33637724]; PKM (BioGRID) [PMID 30503554]; PRKAR2B (BioGRID) [PMID 33961781]; PSMA1 (BioGRID) [PMID 35271311]; PSMA2 (BioGRID) [PMID 19193609]; PSMA5 (BioGRID) [PMID 35271311]; PSMA6 (BioGRID) [PMID 35271311]; PSMB1 (BioGRID) [PMID 35271311]; PSMB2 (BioGRID) [PMID 35271311]; PSMB3 (BioGRID) [PMID 35271311]; PSMB4 (BioGRID) [PMID 35271311]; PSMB6 (BioGRID) [PMID 35271311]; PSMB7 (BioGRID) [PMID 35271311].
UBE3C interacts with PSMC2 (BioGRID) [PMID 35271311]; PSMC3 (BioGRID) [PMID 35271311]; PSMC4 (BioGRID) [PMID 35271311]; PSMC5 (BioGRID) [PMID 11278995, 12692129]; PSMC6 (BioGRID) [PMID 35271311]; PSMD1 (BioGRID) [PMID 35271311]; PSMD11 (BioGRID) [PMID 35271311]; PSMD12 (BioGRID) [PMID 35271311]; PSMD13 (BioGRID) [PMID 35271311]; PSMD14 (BioGRID) [PMID 17323924, 24743594, 31375563, 35530310]; PSMD2 (BioGRID/HPRD) [PMID 11278995, 12692129, 24158444, 35271311]; PSMD3 (BioGRID) [PMID 35271311]; PSMD4 (BioGRID) [PMID 27114451, 35271311]; PSMD6 (BioGRID) [PMID 12692129, 35271311]; PSME4 (BioGRID) [PMID 35271311]; PTBP1 (BioGRID) [PMID 30503554]; PTP4A3 (IntAct) [PMID 17353931]; PTPN2 (BioGRID) [PMID 28675297]; PTPRH (BioGRID) [PMID 28675297]; PTPRM (BioGRID) [PMID 28675297]; PTPRN (BioGRID) [PMID 33961781]; PTPRO (BioGRID) [PMID 28675297]; PTPRU (BioGRID) [PMID 28675297]; RAD18 (BioGRID/HPRD) [PMID 17720710, 33083020]; RAD21 (BioGRID) [PMID 22145905].
UBE3C interacts with RBM15 (BioGRID) [PMID 22939629]; RBMXL1 (BioGRID) [PMID 33961781]; RIPK4 (BioGRID) [PMID 26972000]; RRM1 (BioGRID) [PMID 30503554]; RSAD2 (BioGRID) [PMID 31812350]; SCN2B (IntAct/BioGRID) [PMID 26186194, 28514442, 33961781]; SDC3 (BioGRID) [PMID 28675297]; SEM1 (IntAct/BioGRID) [PMID 24811749, 28396413, 35271311]; SGCA (BioGRID) [PMID 33961781]; SMAD4 (BioGRID) [PMID 31932471]; STIP1 (BioGRID) [PMID 33239621]; STK16 (BioGRID) [PMID 33961781]; TACSTD2 (BioGRID) [PMID 33961781]; THOC2 (BioGRID) [PMID 22939629]; THOC7 (BioGRID) [PMID 22939629]; TLK1 (IntAct/BioGRID) [PMID 21988832]; TMEM9 (BioGRID) [PMID 33961781]; TNFSF13B (IntAct/BioGRID) [PMID 30833792]; TNFSF8 (BioGRID) [PMID 33961781]; TOP1 (BioGRID) [PMID 30503554]; TOP3B (BioGRID) [PMID 35748872]; TP53 (BioGRID) [PMID 33083020]; TPTE (BioGRID) [PMID 28675297]; TRIM25 (BioGRID) [PMID 29117863]; TRIM67 (BioGRID) [PMID 36215168].
UBE3C interacts with UBC (BioGRID) [PMID 14517261, 16601690, 25723849, 25752577, 26389696, 30503554]; UBE2B (HPRD) [PMID 17720710]; UBE2C (HPRD) [PMID 17720710]; UBE2D1 (BioGRID) [PMID 9575161, 11278995, 12692129, 16601690, 22939629, 25723849 and 2 more]; UBE2D2 (BioGRID) [PMID 14517261, 25723849, 29643511, 34551297]; UBE2D3 (BioGRID) [PMID 25723849, 26389696]; UBE2E1 (HPRD) [PMID 17720710]; UBE2L3 (BioGRID) [PMID 9575161, 25723849, 25752577, 26949039, 27182664, 29643511]; UBE3A (IntAct/BioGRID) [PMID 22645313, 29426014]; UCHL5 (BioGRID) [PMID 34761751]; UNC93B1 (IntAct/BioGRID) [PMID 30833792]; UPK2 (BioGRID) [PMID 33961781]; USP13 (BioGRID) [PMID 22939629]; UTRN (BioGRID) [PMID 22939629]; VAPB (BioGRID) [PMID 33961781]; VIM (BioGRID) [PMID 30503554]; VIPR1 (BioGRID) [PMID 33961781]; VIRMA (BioGRID) [PMID 29507755]; VSIG4 (BioGRID) [PMID 26186194, 33961781]; WDR74 (BioGRID) [PMID 22939629]; XRN1 (BioGRID) [PMID 33961781]; ZRANB1 (BioGRID) [PMID 33853758].